Organism: Homo sapiens
Source: DisGeNET, all sources
Class: Neoplastic Process

Score 0.1 to 0.3 (9):
PIK3CA, TP53, B2M, BRAF, ERBB2, HRAS, NRAS, PPP2R1A, FBXW7

Score below 0.1, mostly text-mined (15):
AKT1 PIK3CB PIK3CD PIK3CG VEGFA LPAR1 ESR1 GSTM5 CCN1 NOS2 ABCB1 YAP1 TMEM14A MIR744 MIR940

Disease: Serous cystadenocarcinoma ovary
UMLS: C0279663
